PMC8044433-mmc4.xlsx-Sheet1-Acute LPS Microglia IRF6
Homo sapiens, Enrichr library Rummagene transcription factors

Study: PMC8044433
Set type: gene sets mined from supplementary tables of open-access papers
Resource: https://rummagene.com/

Genes (181):
ABR ACLY ACTB ACTR6 ADAM32 ARL6 ASB11 ASB15 ASCL4 ASTE1 ATG4D ATM ATMIN ATP5MG ATP5MGL ATP6V1H BAMBI CAPZA1 CASP4 CASP5 CBR4 CCDC152 CCNJL CDKN2A COA4
CPM CXXC4 CYP2C18 CYP2C19 CYP2C9 DCLK2 DLX6 DNAAF1 DNAH11 DRC10 DRC3 DTWD1 DUSP12 ELP4 EMC1 ENO4 FASN FBXO25 FBXO46 FCGR2A FILIP1L FLOT1 GCOM1 GDPD4 GLIS1
GNB1 GOLM2 GPR37 HERPUD1 HNRNPU HORMAD2 HPCA HPCAL1 HPDL HSPA1A HYAL3 IDH3B IFT38 IL17RD IL18RAP INSRR INTS9 IQCC KCTD9 KDELR3 KHDC1 KHDC1L KSR1 LSM1 LY75
LY75-CD302 LYRM9 MAD2L1BP MAN1A1 MAP1LC3B MAP1LC3B2 MCRIP1 MPST MVK MYO5A MYOZ1 MYZAP NCOA2 NDRG4 NDST4 NDUFAF8 NELL2 NICN1 ODAD4 ORAI1 OXR1 PALD1 PDCL2 PEX12 PEX5
PGPEP1 PNRC2 POLR2M POP5 PPA2 PSMB10 PTPRJ PTRH1 PXMP2 RAB3D RAD50 RANBP2 RAPSN RASGRF2 RASL11A RBM20 RFC1 RHOB RIMS1 RNF144B RPA1 RPE65 RRM2 RUSC2 RUSF1
S1PR5 SAE1 SDSL SELPLG SEMA6B SETX SH3YL1 SHROOM4 SIGLEC1 SIGLEC24P SIGLECL1 SIRT5 SLC25A40 SLC2A4 SLC7A7 SNCAIP SNCB SNRPA SNRPA1 SPATS2L SPG21 SPIRE1 SPRYD3 SRD5A3 ST6GALNAC1
ST6GALNAC2 SULT1A1 SULT1A2 SULT1A3 SULT1A4 SYT9 TAOK1 TAPBPL TCEA1 TK2 TNC TPBGL TUB TXLNB TYROBP UBALD2 UBE2C UBE2D3 UBXN7 UCN USP1 VIT WIPI2 WT1 YJU2
ZFAND2B ZFAND4 ZFP30 ZFP36 ZNRF1 ZYX
